# pulmonary venoocclusive disease

Organism: Saccharomyces cerevisiae S288C
Source: Alliance of Genome Resources disease annotations
Evidence codes: IEA electronic annotation

A pulmonary hypertension that is characterized by pulmonary venous constriction or occlusion, resulting in pulmonary hypertension.

Associated genes (3):
- HMX1 (Hmx1p): marker via orthology, IEA based on HMOX1 (Hsa), Hmox1 (Rno)
- GCN2 (serine/threonine-protein kinase GCN2): marker via orthology, IEA based on EIF2AK4 (Hsa); IEA based on Eif2ak4 (Rno)
- TOK1 (Tok1p): implicated via orthology, IEA based on Kcnk3 (Rno)

Identifier: DOID:5453
Synonyms: pulmonary veno-occlusive disease; pulmonary veno-occlusive diseases; pulmonary venoocclusive diseases; PVOD
Parent terms: is a pulmonary hypertension
Child terms with annotated genes: pulmonary venoocclusive disease 2 (1)
